protein xylosyltransferase activity
Bos taurus, Gene Ontology annotations

Catalysis of the transfer of a beta-D-xylosyl residue from UDP-D-xylose to the serine hydroxyl group of an acceptor protein substrate.

Identifier: GO:0030158
Synonyms: peptide O-xylosyltransferase activity
Parent terms: is a UDP-xylosyltransferase activity; is a catalytic activity, acting on a protein
Aspect: molecular function
Evidence codes: IBA biological aspect of ancestor; IEA electronic annotation; ISS sequence or structural similarity

Genes annotated directly (2):
- XYLT1 (xylosyltransferase 1): enables, IEA; IBA
- XYLT2 (xylosyltransferase 2): enables, IEA; IBA; ISS
